Organism: Homo sapiens
Source: Harmonizome dataset TargetScan Predicted Conserved microRNA Targets
Set type: microRNA
Association: target gene-microRNA associations predicted using conserved miRNA seed sequences
Measurement: association by computational motif search

Genes (953):
THAP11, SGCZ, SSR1, ZBTB22, PSD3, HPSE, LOXL1, GORAB, BCL9L, DIS3L2, PLAGL2, ZBTB39, SIAH2, RSRC1, DOCK9, DNAL4, PCDH11Y, RGMA, RSBN1, UBE2H, GNA11, PRDM4, NUP98, ERP44, ZNF189,
GRIK2, GCFC2, FAT1, PA2G4, MSR1, YBX1, RTN1, DMD, MYLK, USP24, UBE2D1, SOST, BAG3, CRY1, PCDH20, ING3, USP1, ERBIN, MSI1, AGPAT3, GLG1, CELSR2, SLC71A2, IRX2, HDGFL2,
TMEM131, WEE2, TNFAIP2, MBTD1, DPYSL2, TTYH2, YWHAZ, AGPAT1, CYTH1, SPAST, ELAVL1, GOLM2, WWTR1, SETBP1, RGS7BP, CSNK2B, HNRNPC, LRRN1, DNMT3B, SEMA6D, TRIM28, USP16, HSPE1-MOB4, ZCCHC14, SRRM2,
VAV2, LRFN3, MAB21L1, TOP2B, DOCK10, KDM7A, STXBP4, DGCR2, FYTTD1, DCAF10, DDX5, MOB4, SBK1, EDIL3, JUP, CCZ1B, RBM17, NCBP1, TUT7, SLC18A2, RSKR, CARF, DDX6, NCAPG, EIF4H,
GRAMD2B, RBM4, ZNF207, TMEM128, STAT3, SRSF7, RIMKLA, PXDN, JPT1, RBM14-RBM4, EVA1A, CCND2, UNC5D, TTC28, GRIN3A, RABEP1, PACSIN2, CCDC68, MTMR1, SDK1, STRIP1, STX16, CNTRL, LMNB2, DCP1A,
INTS13, FAM222B, ADISSP, FAM168A, BACH2, LMNA, CCSAP, TAMALIN, XPR1, MEX3C, MYEF2, MTCL2, SERP1, CCAR2, DNAJB11, FOXD3, SUPT16H, CYLD, MAFB, GRIA1, PITPNM3, CD47, PELI2, RBMS2, CDC42BPB,
SHANK3, FCRLB, WAPL, GRIA2, RUBCNL, BMPR1A, NEDD9, LAMTOR1, PRUNE2, ANKRD28, CCNYL1, ARX, JUND, MARCHF4, HUWE1, POU3F1, SMARCC1, ATP13A3, TADA3, MACROD2, ATP1A1, NUMA1, EIF4G2, ABI2, CDKN1B,
EMP2, ITPRIPL2, EFNB2, INO80D, DCUN1D4, BCL2L11, RAB11B, UBL3, PPP2R1A, SH3BP4, KCNJ18, HNRNPD, VASN, GOLGA1, AMPH, BTRC, AEBP2, CDK5R1, TRA2B, YBX3, CD63, RBMS3, IER5, MUS81, SLC38A1,
ZCCHC8, MORF4L2, TBX3, EFEMP1, SCYL2, PPM1G, PFN1, CEP57, USP2, RMND5A, SCARB2, CISD3, CLINT1, PITPNB, PUM1, ARID3A, SPIN1, OTX2, SIPA1L3, MARCKSL1, CEBPA, SORCS1, EPB41L4B, SAP130, TSPAN18,
BCR, HAS3, PLXNA2, USP37, KMT5B, PSMD12, PRRC2B, MLLT1, RBBP4, NUCLEOLIN, ABHD10, CPEB2, M6PR, ISL1, LEPROTL1, PPP3R1, SLC30A9, BLOC1S2, RNF44, SIRAL1, CBFA2T2, EHMT1, MAPRE1, MARK1, MED1,
CAB39, TMEM97, EXTL3, FMNL2, JAG1, INPP5K, SLC7A14, C2orf69, TCF7L2, PAPOLG, TNRC6B, SGK1, CARMIL1, KRAS, ARF1, CDC42BPA, RICTOR, NFIA, NHLH2, CMTM6, RNFT2, CDH2, SLC6A6, ZC3H12B, PPP1R14B,
EHF, EIF4B, ELAVL2, RAD51, BDNF, NAT14, EPHB2, TCF3, FGF8, CELSR1, CLDN18, PLPPR5, TSPAN3, FGD1, PEG3, ARID1A, SOX4, OTUB1, NTN4, HNRNPA3, CRACD, EYA3, TSLIG3A, PDS5A, ARHGAP42,
WNT4, VEGFA, CAMTA1, KDM4A, PCBP1, PCDH10, LLGL1, CRLS1, SYT6, TMCC1, SLC22A23, FOSL2, KCNJ12, GPR173, STIM2, MIER1, U2SURP, FKBP1A, KANSL1, USP13, GGCX, GPR3, COL4A5, TMEM63B, VASH2,
GPR85, NCAPD2, CS, TRIM9, CNOT8, KDM6B, TSPAN31, CXCL12, DYRK2, NSFL1C, COL1A1, MB21D2, ZNF512B, OXSR1, FIGNL2, GABRA4, RBBP5, RFX1, NRIP1, CARTPT, PCDH9, PRKAA1, LZTS1, MAP3K3, OCIAD1,
RNF38, KLF3, PIM1, CNPPD1, ASF1B, DCAF8, RBM22, ZNF609, RBM14, TGFBR3, WWC3, CREBBP, ANO8, C2CD2, PUS7, GABBR2, PDXDC1, MATR3, ZFAND5, DENND5B, CHST1, PLXNA4, PER3, FSTL4, AMFR,
IGFBP3, RAP1GDS1, SETD7, MTA2, EFNB1, NR2F2, SLC25A44, PDE10A, CDKN2D, UBAC2, RAF1, CHD6, MFAP2, N4BP2L2, CNOT7, COG3, ARFGEF3, DCBLD2, HOXC13, TAF4, TLE3, NEO1, CPEB4, DACT1, NECTIN4,
ARHGEF6, PPP1R7, TTC14, INTS3, BSDC1, DNMT1, ZNF365, TOR1AIP1, DDX3X, CRAMP1, SEMA4D, LRCH1, PDZD4, KIAA2013, RHOBTB3, CNPY2, PITPNM2, FAM76A, CASP6, ARK2N, BBS5, PRMT1, TET2, IGF2BP2, R3HDM2,
NACC2, ZMYM2, ZNF395, TBC1D22B, SCAF8, KCMF1, MGA, ALMS1, UPF1, HDGFL3, PPP1R16B, STK24, EEF1A1, FAM107B, ARCN1, PPP4C, ERBB3, ZMYND11, ZNF740, HMGB1, PLEKHB2, ATXN7L3, DYRK1A, MARCHF5, PPP2R2D,
KPNA6, GLYR1, SCAI, REV1, TSC1, ZMYND8, KLHL15, LPGAT1, EMSY, CYP26B1, LLGL2, DNAJC11, RBM27, DNAJB1, STK38L, B3GAT1, SLC2A1, C1QL2, SCAF4, CDH4, GRK2, MRPL49, KMT2D, PPP1R1A, BTG2,
CSMD1, SHISAL1, NOTCH1, RALY, TSPAN9, GEM, ACSL4, MED12, PDIK1L, ST8SIA3, IKZF2, RBFOX2, CDH10, DMRTB1, TENM2, TMEM64, RNF6, PPFIA1, DCAF12, PIK3R1, NSMCE4A, TCF7L1, H1-0, GIGYF1, ZNF469,
HAPLN3, ARHGAP39, PUM2, KMT5A, PRC1, RBM20, SLC23A2, PTBP1, PSMA2, DUS4L, NWD2, SAMD4B, TOMM70, USP25, GRM4, LIFR, RAB27B, DLG4, ZNF516, ZBTB7C, SNRPD1, FUBP1, IL6R, DBI, TIAM1,
FGFR3, GATA2, LRP2, GNG12, ERBB2, KCTD16, HERPUD2, OTUD3, SLC35A3, CBX3, TAOK1, ATP11A, VTI1A, PTBP3, BTG3, TBL1X, USP7, B3GALNT2, NSD2, AMBRA1, GRB2, CCNA2, BICD2, GRIA4, MED13,
H3-3A, AFF3, HMGXB4, PHF23, EEIG1, MIMS2, ANKRD13C, TRERF1, DNAJB5, HDGF, FYRD1, PGR, DACH1, COQ10A, MLH3, MGRN1, TBC1D2B, CHRM1, TMEM106C, RIMBP2, METAP1, RBM26, PPP4R3A, SMC5, PROSER1,
RPS6KA3, SHC3, SYT1, NFYA, NRAS, SPPL3, PTPN14, DNAAF9, HAND1, IP6K1, SLC35D1, ACSL3, ADGRA2, SMARCD1, SNX9, HBEGF, PIK3R3, TOX3, CTDP1, PANK4, NKAIN1, SOBP, JARID2, HDAC3, KLF12,
KIAA0408, MKRN3, NUFIP2, CLUH, SINHCAF, NETO1, HCFC1, HNRNPDL, SAR1B, RAC1, KDM2A, HIP1, CNEP1R1, RAB35, DDA1, IPO8, ZZEF1, CIZ1, SSH2, GRIN2D, TENM1, RAB1B, SSU72, RCAN2, ZNF436,
WDR37, EGR3, KMT2C, METTL9, PPARD, MAPK6, MRS2, PTMS, TBP, IFRD1, NFAT5, XYLT1, YPEL1, NEGR1, PTPRE, ZBTB46, MICAL3, ADGRB3, SDC1, NKX2-1, KHSRP, GPD2, PAG1, ARL6IP6, IL11,
PCSK2, RBPJ, ZNF384, ALKBH5, LSM8, STRN3, ZFY, MRGBP, MARCHF6, ABLIM2, MAF, SSR3, SNCA, SLC35C1, ACVR2A, CNNM2, FBXO11, ANO4, SOWAHA, MARK4, ZMYM3, PTBP2, RARA, APH1A, MTMR12,
NCOR1, UBXN4, SLF2, TMEM33, TESC, SFMBT1, SIDT2, KIF26A, TXNDC15, PKN1, ZBTB8B, TLNRD1, ARMC8, CNTN2, PTPRJ, CANX, ARL8A, RUNX3, TBR1, INSYN2A, MAP2K4, HOXA3, BRINP3, ACVR2B, SETD1B,
ITM2C, PCMTD1, PAPPA, AZIN1, FBXO21, BCL2L1, SPICE1, PSME3, INPP5F, SHB, BMP3, GTPBP1, FOXP2, ARID4A, ARAP2, C21orf91, MAPK1, PPARGC1B, ZFR, NUDT11, MFN1, DCLK1, ETF1, ZFYVE16, CELF2,
ILF3, MCL1, CPNE8, FHDC1, ATRNL1, ZSWIM6, CPEB1, SMURF1, GSE1, DOCK3, ANP32A, IGFBPL1, NCOA3, VMA12, RAB3GAP1, ZMIZ1, BMAL1, RBM33, SMARCAD1, PTPN5, SOX6, CXCL14, FOXJ3, CTNND1, HMGN3,
TVP23C, RORB, GNAI3, ZNF618, MARCHF3, LSM12, PDAP1, PARP8, GNG2, KCNJ2, CTBP1, FZD3, PPP1R21, KPNA4, SV2A, DIP2A, GLRA3, PALS1, TOP1, HNF4G, DMRTA2, CFAP44, NPAS3, ANKH, LRATD2,
UBE2R2, MOB1B, FAM76B, SATB1, MAML3, VSIG10, CSNK1A1, PSIP1, LYRM7, QTMAN, ASH1L, TM9SF3, AFAP1, COPS2, SHMT2, TRAF7, TMEM65, OTUD7B, DTX4, NAB1, LIN7C, NOTCH2NLA, ZBTB33, HSPB7, DCAF11,
ZBTB21, CREB5, PSMB2, UGDH, MID2, PNPLA4, HELZ, PRRC2C, ELK1, DDHD1, GRAMD4, OTX1, DTNA, NOTCH2, IFFO2, ERG28, NEK7, FOXN3, RNF2, SF3B3, MYNN, GID4, ATXN7L1, CNBP, STX7,
PIGA, LONRF2, TAFA5, PDE6B, MTX3, ATRN, RBMS1, SLC24A2, LCORL, DNAL1, PGPEP1, ATRX, PKIA, NOVA1, GDF6, SEZ6L, C1orf21, RAB22A, NAMPT, UNKL, BNC2, ZDHHC8, CUL3, MTDH, RIMS1,
ERLIN2, SPRY4, SEC62, MAPKBP1, ATAD2B, RFT1, FECH, SAMTOR, MTMR4, ZEB1, NAA15, VEZF1, ALCAM, KLHL6, MAP3K2, ZNF248, RASGRF1, FAM204A, SYNCRIP, HCFC2, DPY19L3, MAFG, NUS1, PPP3CA, PPP1CB,
SKI, WNT5A, ENAH, SECISBP2L, ANTXR2, MED13L, AMOTL2, WNK3, CPSF6, PHF21B, ZC3H12C, NDST1, KDM5A, FLI1, TFEC, MARCKS, NMT2, USP46, H3-3B, UBE2W, CLTC, ZBED4, DUSP16, STX11, ACVR1B,
MLLT6, LRAT, SLC12A2, STARD13, LRATD1, PRKCA, SELENON, STRN, HAPSTR1, TBC1D15, PPARGC1A, ARID2, TRAPPC10, TSHZ2, MEX3A, RNF150, ZNF148, PLCXD3, BPNT2, DIP2B, SLAIN2, KMT2A, GSK3B, STRBP, VANGL2,
PRTG, SMAD2, ADARB1, KPNA1, HDAC4, ATP2B2, PANK1, CCND1, MACC1, GJC1, NEBL, CNOT6L, LRRC15, SPRED1, E2F3, HLF, MTCL3, NAV2, SNX27, HIF1AN, DNAJC18, TMOD2, MBNL1, SYNPO2, KCTD10,
EIF1AX, ANKRD52, ONECUT2

Set: hsa-miR-548ac
Link: http://www.targetscan.org/cgi-bin/targetscan/vert_70/targetscan.cgi?mirg=hsa-miR-548ac
